# peptide receptor activity

Organism: Xenopus tropicalis
Source: Gene Ontology annotations
Aspect: molecular function
Evidence codes: IBA biological aspect of ancestor

Combining with an extracellular or intracellular peptide to initiate a change in cell activity.

Genes annotated directly: enables, IBA (9):
npr1, gucy2d, LOC101732477, LOC100496629, gucy2f, gucy2g, LOC101732945, LOC100489435, gucy2c

Further genes annotated to more specific terms (125):
- adcyap1r1 (adenylate cyclase activating polypeptide 1 (pituitary) receptor type I)
- agtr1 (angiotensin II receptor type 1)
- agtr2 (angiotensin II receptor type 2)
- aplnr (apelin receptor)
- avpr1a (arginine vasopressin receptor 1A)
- avpr1b (arginine vasopressin receptor 1B)
- avpr2 (arginine vasopressin receptor 2)
- avpr2c (arginine vasopressin receptor 2C)
- bdkrb2 (bradykinin receptor B2)
- brs3 (bombesin like receptor 3)
- calcr (calcitonin receptor)
- calcrl (calcitonin receptor like receptor)
- cckar (cholecystokinin A receptor)
- cckbr (CCKBR cholecystokinin B receptor)
- crhr1 (corticotropin releasing hormone receptor 1, gene 1)
- crhr1.2 (corticotropin releasing hormone receptor 1, gene 2)
- ednra (endothelin receptor type A)
- ednrb (endothelin receptor type B)
- ednrb2 (endothelin receptor B subtype 2)
- f2r (coagulation factor 2 (thrombin) receptor)
- f2rl1 (F2R like trypsin receptor 1)
- f2rl2 (coagulation factor II (thrombin) receptor-like 2)
- f2rl3 (F2R like thrombin or trypsin receptor 3)
- fpr3 (formyl peptide receptor 3)
- fshr (follicle stimulating hormone receptor)
- galr1 (galanin receptor 1)
- gcgr (glucagon receptor)
- gipr (gastric inhibitory polypeptide receptor)
- glp1r (glucagon like peptide 1 receptor)
- glp2r (glucagon-like peptide 2 receptor)
- gper1 (G protein-coupled estrogen receptor 1)
- gpr139 (G protein-coupled receptor 139)
- gpr143 (G protein-coupled receptor 143)
- gpr143l (G protein-coupled receptor 143 like)
- gpr37 (G protein-coupled receptor 37 (endothelin receptor type B-like))
- gpr37l1 (G protein-coupled receptor 37 like 1)
- gpr83 (G protein-coupled receptor 83)
- gpr83.2 (G protein-coupled receptor 83 gene 2)
- gpr84 (G protein-coupled receptor 84)
- grpr (gastrin releasing peptide receptor)
- hcrtr2 (hypocretin (orexin) receptor 2)
- kiss1r (KISS1 receptor)
- kissr2 (G protein-coupled receptor 54)
- lhcgr (luteinizing hormone/choriogonadotropin receptor)
- LOC100144286
- LOC100487239 (glucagon receptor)
- LOC100488660 (P2Y purinoceptor 1)
- LOC100489149 (chemokine-like receptor 1)
- LOC100489992 (probable G-protein coupled receptor 83)
- LOC100490494 (N-formyl peptide receptor 2)
- LOC100490589 (G-protein coupled receptor 35)
- LOC100491170 (C3a anaphylatoxin chemotactic receptor)
- LOC100491504 (chemokine-like receptor 1)
- LOC100491715 (P2Y purinoceptor 1)
- LOC100491885 (P2Y purinoceptor 1)
- LOC100492943 (proteinase-activated receptor 3)
- LOC100494508 (relaxin receptor 2)
- LOC100498032 (somatostatin receptor type 2)
- LOC101732071 (N-formyl peptide receptor 2)
- LOC101733404 (opioid growth factor receptor-like)
- LOC101733812 (type-1 angiotensin II receptor)
- LOC105945219 (opioid growth factor receptor-like protein 1)
- LOC108648060 (chemokine-like receptor 1)
- LOC108648117 (N-formyl peptide receptor 2)
- LOC116407969 (opioid growth factor receptor-like)
- LOC116412268 (C3a anaphylatoxin chemotactic receptor-like)
- LOC116412269 (N-formyl peptide receptor 2-like)
- LOC116412382 (C3a anaphylatoxin chemotactic receptor-like)
- LOC116412385 (chemokine-like receptor 1)
- ltb4r2 (leukotriene B4 receptor 2)
- mc1r (melanocortin 1 receptor)
- mc2r (melanocortin 2 receptor)
- mc3r (melanocortin 3 receptor)
- mc4r (melanocortin 4 receptor)
- mc5r (melanocortin 5 receptor)
- mlnr (motilin receptor)
- nmur1 (neuromedin U receptor 1)
- nmur2 (neuromedin U receptor 2)
- npbwr1 (neuropeptides B/W receptor 1)
- npbwr2 (neuropeptides B/W receptor 2)
- npffr1 (neuropeptide FF receptor 1, gene 1)
- npffr2 (neuropeptide FF receptor 2)
- npr2 (natriuretic peptide receptor 2)
- npr3 (natriuretic peptide receptor 3)
- npsr1 (neuropeptide S receptor 1)
- npy1r (neuropeptide Y receptor Y1)
- npy2r (neuropeptide Y receptor Y2)
- npy2rl (neuropeptide Y receptor Y2 like)
- npy4r (neuropeptide Y receptor Y4)
- npy5r (neuropeptide Y receptor Y5)
- ntsr1 (neurotensin receptor 1 (high affinity))
- ntsr2 (neurotensin receptor 2)
- ogfr (opioid growth factor receptor)
- ogfrl1 (opioid growth factor receptor-like 1)
- oprd1 (opioid receptor delta 1)
- oprk1 (opioid receptor kappa 1)
- oprl1 (opiate receptor-like 1)
- oprm1 (opioid receptor, mu 1)
- oxtr (oxytocin receptor)
- prlhr (prolactin releasing hormone receptor)
- prokr1 (prokineticin receptor 1)
- prokr1l (prokineticin receptor 1 like)
- pth1r (parathyroid hormone 1 receptor)
- pth2r (parathyroid hormone 2 receptor)
- qrfpr (pyroglutamylated RFamide peptide receptor)
- qrfprl2 (pyroglutamylated RFamide peptide receptor-like 2)
- rxfp1 (relaxin family peptide receptor 1)
- rxfp2 (relaxin family peptide receptor 2)
- sctr (secretin receptor)
- sstr1 (somatostatin receptor 1)
- sstr2 (somatostatin receptor 2)
- sstr3 (somatostatin receptor 3)
- sstr4 (somatostatin receptor 4)
- sstr5 (somatostatin receptor 5)
- tacr1 (tachykinin receptor 1)
- tacr3 (tachykinin receptor 3)
- tshr (thyroid stimulating hormone receptor)
- uts2r (urotensin 2 receptor)
- uts2rl (urotensin 2 receptor-like)
- uts2rl2 (urotensin-2 receptor-like 2)
- uts2rl3 (urotensin-2 receptor-like 3)
- vipr1 (vasoactive intestinal peptide receptor 1)
- XB982628 (provisional ortholog of prolactin releasing hormone receptor)
- XB994602 (provisional ortholog of prolactin releasing hormone receptor)
- XB996286 (provisional ortholog of neuropeptide Y receptor Y4)

Identifier: GO:0001653
Parent terms: is a signaling receptor activity
Child terms with annotated genes: G protein-coupled peptide receptor activity (118); natriuretic peptide receptor activity (2); opioid growth factor receptor activity (5)
